# neuromuscular process controlling balance

Organism: Rattus norvegicus
Source: Gene Ontology annotations
Aspect: biological process
Evidence codes: IEA electronic annotation; ISO sequence orthology; ISS sequence or structural similarity

Any process that an organism uses to control its balance, the orientation of the organism (or the head of the organism) in relation to the source of gravity. In humans and animals, balance is perceived through visual cues, the labyrinth system of the inner ears and information from skin pressure receptors and muscle and joint receptors.

Genes annotated directly (15):
- Abl1 (ABL proto-oncogene 1, non-receptor tyrosine kinase): acts upstream of or within, ISO | involved in, IEA
- Neurog1 (neurogenin 1): involved in, IEA; ISO
- Nrxn1 (neurexin 1): acts upstream of, ISS; ISO
- Rest (RE1-silencing transcription factor): involved in, ISO
- Shank3 (SH3 and multiple ankyrin repeat domains 3): involved in, ISS; ISO
- Abl2 (ABL proto-oncogene 2, non-receptor tyrosine kinase): acts upstream of or within, ISO | involved in, IEA
- Shank1 (SH3 and multiple ankyrin repeat domains 1): involved in, ISS; IEA; ISO
- Dlg4 (discs large MAGUK scaffold protein 4): involved in, ISS; ISO
- Ush1c (USH1 protein network component harmonin): acts upstream of or within, ISO | involved in, IEA
- Tifab (TIFA inhibitor): involved in, ISO
- Rplp1 (ribosomal protein lateral stalk subunit P1): involved in, IEA
- LOC100360522 (ribosomal protein P1-like): involved in, IEA
- Pafah1b1 (platelet-activating factor acetylhydrolase 1b, regulatory subunit 1): acts upstream of or within, ISO | involved in, IEA; ISO
- Cntnap1 (contactin associated protein 1): involved in, ISS; ISO
- Nlgn2 (neuroligin 2): involved in, ISS; IEA; ISO

Genes annotated directly: acts upstream of or within, ISO (54):
Aars1 Abr Adcy5 Aldh1a3 Ap1s2 Aplp2 App Atp1a3 Atp2b2 Bcr Bloc1s4 Cacna1a Camk2b Camta1 Clic5 Cln3 Cln8 Clrn1 Cwh43 Ei24 Elp6 Foxs1 Gaa Gigyf2 Gm2a
Gpr88 Grin2c Herc1 Hexa Hexb Hmx3 Igdcc3 Iglon5 Jph3 Jph4 Kcnma1 Myh10 Nbn Nefl Nkx6-2 Nr4a3 Pde8b Pou4f2 Pou4f3 Psap Ptprq Rac3 Rbfox1 Rbfox2 Slc1a3
Tnr Tpp1 Vps13a Zfp212

Shown not to apply (1):
- Nrxn1 : involved in, ISO

Further genes annotated to more specific terms (7):
- Ankfn1 (ankyrin-repeat and fibronectin type III domain containing 1)
- Cdh23 (cadherin-related 23)
- Myo7a (myosin VIIA)
- Pcdh15 (protocadherin related 15)
- Pou4f1 (POU class 4 homeobox 1)
- Sox2 (SRY-box transcription factor 2)
- Ush1g (USH1 protein network component sans)

Identifier: GO:0050885
Parent terms: is a neuromuscular process
Child terms with annotated genes: equilibrioception (9)
